Relations of Homo sapiens SOX9 in MSigDB transcription factor motif sets, through Pathway Commons

SOX9 controls expression of ABCF2; ABLIM3; ACVR2A; ADAM15; ADAMTS5; ADCY10; ADGRF5; ADNP; ADRB2; AMER1; ANK3; ANKRD11; AP1S2; AP5M1; APBA1; APLN; ARF4; ARFGEF1; ARHGEF19; ARID1A; ATL1; B3GALT2; BAMBI; BASP1; BBS12.
SOX9 controls expression of BCL11A; BCL11B; BCL2L1; BCL2L11; BMF; BMP5; BNC2; BPIFB1; BPTF; BRD8; BRPF1; BSN; C11orf58; C1orf21; CADM1; CADPS; CALD1; CALHM5; CASC2; CASK; CBFA2T2; CCDC85B; CCDC92; CCM2L; CCNJ.
SOX9 controls expression of CD151; CD36; CD40LG; CD68; CD96; CDC27; CDC42SE1; CDCA7; CDK2; CDK8; CDKN1A; CDKN1B; CDON; CDR2L; CDX1; CELF3; CER1; CFL2; CHD6; CHL1; CHN1; CHST8; CLIC4; CLOCK; CNN1.
SOX9 controls expression of CNN3; CNTF; COLEC10; CORO1A; CPNE1; CRMP1; CSF3; CSRP3; CTNNB1; CYB5D1; DAAM1; DAB2IP; DBF4; DCLK2; DCX; DDAH2; DDX6; DENND2C; DGKA; DHX40; DLC1; DLG2; DLX1; DMD; DMP1.
SOX9 controls expression of DNAJA2; DOCK4; DPYSL2; DPYSL5; DTX1; DUSP6; DYRK1A; E2F1; EBF1; EDA; EDN1; EFNA1; EGFLAM; EHBP1; EIF3A; EIF4E; EIF4EBP2; ELAVL1; ELAVL2; ELAVL4; ELOVL6; EPHB6; ERG; ERH; ETS1.
SOX9 controls expression of ETV1; EXOC5; FAM13C; FAM53B; FAM53C; FAM72A; FANCB; FANK1; FBLN5; FBN2; FBXL20; FBXO11; FBXO28; FEN1; FGD4; FGF10; FGF9; FGFR1; FGFR2; FGFR3; FLI1; FLRT3; FN1; FOSL2; FOXA1.
SOX9 controls expression of FOXP2; FST; G2E3; G3BP2; GFRA1; GJC2; GNAO1; GNG11; GPC2; GPR85; GREB1; GRK5; GTF2E2; H3-3B; HAPLN2; HDAC9; HDX; HERC4; HHEX; HMGB1; HMGN1; HMGN3; HOXA10; HOXA2; HOXA3.
SOX9 controls expression of HOXB7; HOXB9; HOXC10; HOXC6; HOXD3; HSD11B1; HSPG2; HYAL2; IGF1; IGF2-AS; IGF2BP1; IGF2R; IL10; IL17B; ILF2; INCA1; INHBA; ITCH; JAKMIP2; JPT1; KAT6A; KCNB2; KCNN2; KCNQ1DN; KIF1B.
SOX9 controls expression of KIF1C; KIF20B; KIFAP3; KLF3; KLF3-AS1; KLF6; KLHL13; KLK3; KPNA3; KRT14; KTN1; LAMA1; LHX6; LIN28A; LINC01101; LMO3; LOXL4; LRMDA; LRRN1; LURAP1L; MAML1; MAOB; MAP1B; MAP3K3; MAP4K4.
SOX9 controls expression of MAPK3; MAPK8IP1; MARCKS; MARCKSL1; MAST1; MBP; MDFI; MEIS1; MEOX1; MEX3D; MFAP5; MGAT5B; MITF; MLLT11; MLLT6; MMP1; MN1; MOSPD2; MPPED2; MPZ; MRAP; MTF2; MTSS1; MYCL; MYCT1.
SOX9 controls expression of MYH2; MYL3; MYLK; MYO18A; MYT1; N4BP1; NAA38; NASP; NAV1; NCAM1; NDP; NDRG2; NDST2; NDST3; NDST4; NEO1; NEUROD2; NEUROD6; NFIB; NFIX; NGFR; NIPAL2; NKX2-2; NOL4L; NOTCH3.
SOX9 controls expression of NR2F6; NR4A1; NT5C2; NUDT3; NUFIP2; NUMBL; NXN; OLAH; OLFM1; OLIG2; OLIG3; ORAI3; OSBP2; OTUD7B; P2RX3; PABIR1; PAFAH1B2; PAG1; PAK1; PAK2; PANK1; PAQR4; PARP8; PATL1; PAX3.
SOX9 controls expression of PBX1; PCBP2; PCBP4; PCDH12; PCDH18; PCSK2; PDE7A; PDE9A; PDS5B; PELI2; PER1; PER2; PFN2; PHC1; PHF6; PICALM; PLEKHA1; PLEKHG2; PLPPR1; PLSCR3; PLXDC2; PMCH; PMEL; PNOC; PNRC1.
SOX9 controls expression of POLB; PPP1R14D; PPP1R16B; PPP2R2B; PRDM1; PRDM8; PRG4; PRKCH; PRKCQ; PRM1; PSIP1; PTMA; PTPN4; PUM1; PYM1; RAB1A; RAB5A; RADIL; RANBP1; RANBP9; RAPH1; RASSF2; RBBP4; RBFOX2; RBM39.
SOX9 controls expression of RBMS1; RCN1; RDH10; RELCH; RELT; RERE; RGS3; RHOBTB1; RLIM; RREB1; RRM2; RSBN1; RTL9; RTN4; S100A1; SASH1; SCAI; SCD; SDCCAG8; SEC24C; SEMA6C; SEPHS1; SEPTIN4; SEPTIN9; SERINC3.
SOX9 controls expression of SFRP1; SH2B2; SH3BP1; SIRT6; SIX1; SKAP1; SKIDA1; SLC13A5; SLC25A40; SLC26A9; SLC39A14; SLC39A8; SLC39A9; SLC4A1; SLC6A9; SLIT2; SLITRK1; SMARCA5; SMARCD1; SNAPC3; SORBS2; SOX14; SOX2; SOX4; SOX5.
SOX9 controls expression of SPAG9; SPATS2; SPECC1; SPTBN1; SPTBN5; SRGAP1; SSBP3; STAG3; STAT3; STC1; STK38L; STMN1; SUN2; SYT4; SYTL2; TAL1; TBC1D14; TBL1XR1; TBX6; TCF4; TCL1A; TEAD1; TEK; TFAP2B; TFDP2.
SOX9 controls expression of TGIF1; TIA1; TIAM1; TLE1; TLX3; TMEFF1; TMEM132A; TMEM258; TNNI1; TNNI2; TNPO1; TNS2; TOP1; TOP2A; TPM3; TPM4; TRAF4; TREX1; TRIB2; TRIM2; TRIM8; TRMT2A; TRMT9B; TRPM3; TSC22D3.
SOX9 controls expression of TSPAN2; TSSK2; TSSK3; TUBA1A; TUBB2B; UBE3A; USP25; VASH1; VAX1; VCL; VLDLR; VWF; WEE1; WNT1; YEATS2; YWHAQ; YWHAZ; ZBTB8OS; ZCCHC8; ZDHHC9; ZFAND3; ZFAND5; ZFYVE1; ZIC1; ZIC2.
SOX9 controls expression of ZIC4; ZMYND8; ZNF277; ZNF362; ZNF436; ZNF502; ZNF521; ZNF646; ZNF664; ZNF668; ZNF710; ZNF711; ZNF8; ZSCAN2.
SOX9 has its expression controlled by CUX1; E4F1; GFI1; MEF2A; PITX2; SP1; TBP; TFAP2A; TFAP2C.